Phenotype: decreased embryonic tissue cell apoptosis
Species: Mus musculus
Database: Mouse Genome Informatics, Mammalian Phenotype annotations of single-gene genotypes
Description: decrease in the timing or the number of cells in embryonic tissue undergoing programmed cell death
Identifier: MP:0013505
Synonyms: decreased embryo apoptosis; decreased embryo tissue cell apoptosis; reduced embryo tissue cell apoptosis; reduced embryonic tissue cell apoptosis; reduced embyro apoptosis
Parent terms: is a decreased apoptosis; is a abnormal embryonic tissue cell apoptosis

Genes whose perturbation gives this phenotype (2):
- Cnbp (cellular nucleic acid binding protein): Cnbp<m1Hrb>/Cnbp<m1Hrb> PMID:12588852
- Noa1 (nitric oxide associated 1): Noa1<tm1Tze>/Noa1<tm1Tze> PMID:21118999
